Transcription factor: NFE2 (nuclear factor, erythroid 2)
Species: Homo sapiens
Database: ChEA3 tissue library, muscle
Content: genes co-expressed with the factor in samples of this tissue

Co-expressed genes (300):
MCEMP1 SELL ADAM8 CXCR2 FGR CXCR1 TREML4 MNDA HCK ALOX5 CEACAM3 CSF3R BIN2 FGD3 LCP2 SIGLEC5 FCGR3B S1PR4 SLED1 AC008984.7 TNFSF8 CLEC4D PLEK PIK3R5 RUBCNL
MTCO3P5 ADGRG3 TAGAP MTCO2P5 FCER1G CST7 NLRP3 MGAM PROK2 CD53 CD300E SAMSN1 LILRB3 JAML NCF2 LILRB2 MTND5P24 PTPN6 LIPN MTND4P22 TLR1 NCF4 ITGAX VNN2 TLR8
CLEC5A AQP9 MYO1G RP11-354B3.1 S100A9 APOBEC3A FPR2 IL18RAP SORL1 RBMS1P1 MXD1 MTND5P32 MTND4LP12 RP11-925D8.3 MTCYBP23 RP11-225N10.3 HK3 CD300A NAMPT SPATA20P1 FAM157A SLA OSM SLC25A37 RP11-470B22.1
ADGRE1 MTND3P9 CCNG1P1 GPR84 RGS18 ARG1 GPR132 MTND3P12 MTCO3P23 MTND6P11 RP1-229K20.9 RAP2CP1 NABP1 TREM1 BCL2A1 SPI1 TREML2 TNFRSF1B RP11-274J7.3 APOBR PEBP1P3 ABC7-481722F1.1 PTPRC RP1-229K20.5 LCP1
CTD-3093B17.2 IL1R2 CTC-312O10.2 IRAK3 RP1-229K20.8 EIF4EP1 CCL4 HAL MTCYBP11 MMP25 RAD17P2 MTND6P15 C5orf58 RP11-34P13.16 C20orf202 SIRPB2 NCF1 TREML5P SLC11A1 HEMGN PILRA TLR2 TPRKBP2 HCLS1 CYTH4
NFAM1 S100A8 CR1 IL1RN KDM6B JAK3 RNF175 ARHGAP30 RP11-712L6.8 SLAMF1 CTD-2036J7.1 FDPSP3 FYB1 ITGAM RP11-117N2.2 FPR1 NCF1B TULP1 SLFN14 SDR42E2 HBZP1 CXCL17 RP11-753B7.2 RP11-114M5.1 RP11-644F5.15
PPBP ABHD17AP4 AC015922.5 SLC2A7 EEF1E1-BLOC1S5 CHCHD3P3 RNF126P1 YPEL5P3 RBM43P1 GK TRAT1 GSTA7P RP11-435I10.5 PDE6G SETP7 RP11-339F13.2 MCL1 NFATC2 KRT28 CH17-39B16.2 RIPK3 AMZ2P2 RP11-120K18.3 ACSL5 UGT1A9
XXBAC-B33L19.15 HDC RP11-638L3.4 RP11-613M5.1 APBB1IP RP11-400G3.5 NLRP6 ALDOB MAP3K8 CGA IKZF1 ZNF575 RP11-540D14.8 RP1-261D10.1 TRBV30 S1PR3 MIA-RAB4B TRIB1 GRK1 CEACAM4 HNRNPCL4 PLSCR2 RP1-179N16.3 HMGB3P2 PHOSPHO1
MYO1F ACOD1 RP11-167N4.4 RPS3AP33 RP11-727F15.14 CD55 SUMO1P4 RP11-795H16.2 VMP1 TM4SF4 CYP4F3 DDX11L16 RP5-994D16.12 ZGPAT OR2B11 AC092066.6 PKD2L1 RP11-206L10.2 CREB3L3 CCR1 SOX1 RP11-382N13.3 RP11-290H9.2 AC255093.1 IFITM5
CTD-2006C1.10 ADAMTS7P1 CYTIP CALR3 LITAF TRPM2 AK3P5 BTK RP11-54F2.1 PIK3AP1 AP001258.5 CTC-527H23.1 CSH1 KCNA6 MEP1B ADAMTSL4 RP11-668G10.2 CD300LF HMGB3P22 FASLG GLULP5 RFPL4AP6 C7orf33 HSD17B1P1 U91328.2
UGT1A10 RP11-486B10.4 LAPTM5 MCTP2 HNRNPA3P11 EVI2B HAUS6P3 GPR141 NOD2 TUBB1 ANKRD66 ELL PI15 RESF1 RP11-108O10.8 PTPRE RP1-168P16.3 DMRT2 FCGR2A ZMYND15 SPAG6 RP11-792A8.3 PIM1 WDR38 CFAP210
NCF1C CTD-2561J22.3 HIPK4 RASSF5 C19orf38 SLC51B GPCPD1 ZNF385A FKBP6 NEURL2 ENPP7 IL2RG RP11-578F21.2 CCNL1 NBEAL2 PTTG1P1 CORO1A PGC AC091492.2 CD69 CRISPLD2 LYZ SIGLEC9 N4BP1 SOCS3
